Organism: Mus musculus
Source: MSigDB 2026.2.Mm, Reactome pathways

Members (29):
- Rpn2 (ribophorin II)
- Ctnnb1 (catenin beta 1)
- Prkcsh (protein kinase C substrate 80K-H)
- Pomt2 (protein-O-mannosyltransferase 2)
- Csnk2b (casein kinase 2, beta polypeptide)
- Spcs1 (signal peptidase complex subunit 1 homolog (S. cerevisiae))
- Ganab (alpha glucosidase 2 alpha neutral subunit)
- Canx (calnexin)
- Mogs (mannosyl-oligosaccharide glucosidase)
- Pomt1 (protein-O-mannosyltransferase 1)
- Dad1 (defender against cell death 1)
- Ostc (oligosaccharyltransferase complex subunit (non-catalytic))
- Spcs2 (signal peptidase complex subunit 2 homolog (S. cerevisiae))
- Rpn1 (ribophorin I)
- Furin (furin, paired basic amino acid cleaving enzyme)
- Csnk2a2 (casein kinase 2, alpha prime polypeptide)
- Jup (junction plakoglobin)
- Ddost (dolichyl-di-phosphooligosaccharide-protein glycotransferase)
- Pcsk7 (proprotein convertase subtilisin/kexin type 7)
- Sec11c (SEC11 homolog C, signal peptidase complex subunit)
- Stt3a (STT3, subunit of the oligosaccharyltransferase complex, homolog A (S. cerevisiae))
- Arhgap32 (Rho GTPase activating protein 32)
- Sec11a (SEC11 homolog A, signal peptidase complex subunit)
- Ost4 (oligosaccharyltransferase complex subunit 4 (non-catalytic))
- Spcs3 (signal peptidase complex subunit 3 homolog (S. cerevisiae))
- Tmem258 (transmembrane protein 258)
- Pip5k1c (phosphatidylinositol-4-phosphate 5-kinase, type 1 gamma)
- Csnk2a1 (casein kinase 2, alpha 1 polypeptide)
- Pcsk6 (proprotein convertase subtilisin/kexin type 6)

Set: REACTOME_REGULATION_OF_CDH1_POSTTRANSLATIONAL_PROCESSING_AND_TRAFFICKING_TO_PLASMA_MEMBRANE
Regulation of CDH1 posttranslational processing and trafficking to plasma membrane
Exact source: R-MMU-9768727
